# TMEM220

Organism: Homo sapiens
Source: miEAA, miRTarBase mature

microRNAs (13):
- hsa-miR-3121-3p
- hsa-miR-3613-3p
- hsa-miR-3646
- hsa-miR-4279
- hsa-miR-4668-5p
- hsa-miR-4729
- hsa-miR-548c-3p
- hsa-miR-548u
- hsa-miR-5696
- hsa-miR-6749-3p
- hsa-miR-6796-3p
- hsa-miR-7161-5p
- hsa-miR-95-5p
